PMC2667897__F1
Homo sapiens, Harmonizome dataset PFOCR Pathway Figure Associations 2023

TGFB superfamily signaling: notes from the desert (Pathway Figure Optical Character Recognition, )

Study: PMC2667897
Link: https://pfocr.wikipathways.org/figures/PMC2667897__F1.html
Set type: pathway

Genes (11):
DELEC1, EGF, GLI1, GLI2, GRB2, NUP214, PPM1A, SKI, SMURF1, SRC, TAFAZZIN
